GO0008340 determination of adult lifespan
Mus musculus, miEAA, miRWalk GO mature

microRNAs (4):
- mmu-miR-155-5p
- mmu-miR-205-5p
- mmu-miR-29b-3p
- mmu-miR-30e-5p
